microRNA set: mir-652
Organism: Homo sapiens
Source: miEAA, miRBase Family precursor

microRNAs (1):
- hsa-mir-652
